Organism: Homo sapiens
Source: Human Phenotype Ontology gene annotations

Genes with this phenotype in their diseases (1):
- LMX1B (LIM homeobox transcription factor 1 beta): nail-patella syndrome (OMIM:161200)

Phenotype: Absence of pectoralis minor muscle
Aplasia (congenital absence) of the pectoralis minor.
Identifier: HP:0005255
Synonyms: Pectoralis minor aplasia
Parent terms: is a Abnormal pectoral muscle morphology
